Organism: Homo sapiens
Source: Enrichr library Jensen DISEASES
Set type: genes associated with a disease
Resource: http://diseases.jensenlab.org/

Genes (23):
ARHGAP24, ARSD, ATG4C, CARS1, CARS2, FMR1, GABRB3, GPLD1, HTN1, IL12A, LXN, MCF2L, MED22, NLGN3, NLGN4X, PDP1, PEX12, RIPK4, ST7, STATH, TMEM185A, TOR3A, UPF3A

Set: Atypical autism
